Organism: Homo sapiens
Source: ChEA3 tissue library, heart
Content: genes co-expressed with the factor in samples of this tissue

Co-expressed genes (300):
WRN, ZBTB35, ZNF225, DHX57, PHLPP2, HSPA14, OBI1, MTERF1, TTC5, NVL, CCDC18, ZNF701, ZNF433, SIAH1, ZNF410, NOL10, EDRF1, C21orf91, SMAD1, TBCE, ZNF569, ACVR2A, WDR89, ERCC8, API5,
RBM4B, SASS6, CEP152, TMEM260, METTL6, DONSON, ARMCX4, CCNC, ZNF625, ELOA, GABPB1, MCM9, STXBP4, TCTN2, PPFIA1, ZNF322, EAF1, ZNF778, RAD52, HAUS2, CENPN, ZNF256, SETD4, TAF1A, WDR70,
ORC3, ALG10, CDC123, CSNK2A1, PCGF3, USP3, NSUN6, ZKSCAN7, SETMAR, ZNF133, ZNF28, IFT38, EPC1, USP6NL, CREB1, NBPF1, STX6, ANKEF1, PRDM4, ZSCAN32, NCAPD3, DGCR8, FAM149B1, STX17, ZNF275,
ZNF530, RNF2, CSNK1G1, ZMYM4, PARG, DET1, ZBTB1, NAALADL2, KRABD4, FAR2, CDC14A, POLR1E, LRRC37BP1, ZNF549, CCDC171, MED6, DNMBP, STAM, TMEM254, CNOT10, ZNF23, FBXW8, SLX4, ZNF845, CHMP1B2P,
HNRNPA1L2, ZNF22, ZNF773, GPATCH2L, LL22NC03-80A10.6, SUZ12P1, STIM2, DYNAP, ZNF154, CCDC148, THAP9, NSUN3, GALNT11, MCPH1, C5orf34, ZNF816, UNC119B, DTWD1, RP11-646I6.3, EIF4ENIF1, RP11-15H20.8, USP30, ULK4, RPP38, ERVK3-1,
TMF1, GNPNAT1, MNAT1, MPHOSPH10, CTTNBP2NL, PRR4, SHQ1, THUMPD3, NBPF3, MRPS31P5, SYT16, CSNK1A1, CLUHP3, KIF27, MIER3, ZNF573, ODF2, AMMECR1L, ANKFY1, LINC00680, ASXL3, ZKSCAN2, NOP14, LRRC37A17P, ROCK1,
C14orf93, DCTN5, IFT70B, ZNF876P, PRICKLE2, LSM11, ZC3H12B, WARS2, CCT6A3P, SPTY2D1, ERMAP, CFAP44, EHBP1, FAM53C, CBLL1, PEX1, FBXO25, ZNF286B, BMS1, NANP, EIF2AK3, LRRC37B, PSPC1, ZRANB1, LSG1,
DCP1A, UHRF2, EML6, CTD-2331H12.8, COG7, BEND7, CDYL2, NBPF12, BTBD3, TULP4, TAF5L, ZNF761, CTD-2116N17.1, CHTOP, ZDHHC20, B4GALT6, ANKRD18EP, ABRAXAS1, BCLAF3, RAB11FIP2, RCAN3, PRIM2, INTS12, CDC40, DPY19L4,
ZNF718, HEATR3, ZNF232, PCTP, EXO5, MFAP3, RP11-1023L17.1, YAP1, RNF185, FAM86B1, PRKAB1, ZNF518A, NFATC3, ZNF614, CFL1P1, UBE2Q2, MYB, TMEM62, STX18, POT1, HDX, RCN1, ING5, SLC30A5, ZNF559-ZNF177,
USP10, FAM91A1, TIAL1, ZNF529, TTC21B, ZNF337, CNTN4, RNF32, EXOSC10, XYLB, TLCD4-RWDD3, PRPF18, MAP9, ZNF578, EFHC1, AFG3L1P, ZNF273, MOSMO, TMEM128, DNAI4, CECR7, ELMO2, CDK2, RIC1, SLC35F4,
DUSP18, RMP64, BEND3, HLA-L, ZNF717, DENND6A, WASHC2C, KIF13B, ZNF780A, EIF2B2, FUT4, FAM204A, SGO1, IFT70A, SENP8, IQCK, POLR1HASP, ZC3H10, ZCCHC7, BRI3BP, AP4B1, SLC25A51, LRRC7, PARGP1, TAOK1,
DYRK2, ZNF267, ZFAT, OSGEPL1, ZNF613, RCL1, HAUS5, CASP8AP2, AC011043.1, CIBAR1, DUS2, BEST4, RP5-1021I20.4, L3MBTL2, OIP5, APIP, RP11-113D6.10, MACROD2, SUGT1, PDPK1, RBM19, HNRNPU, FAM86C1P, CFAP70, LRRC8B

Transcription factor: ZNF140 (zinc finger protein 140)
